positive regulation of post-embryonic development (GO:0048582)
Caenorhabditis elegans, WormEnrichr library GO Biological Process 2018

Set type: genes annotated to a Gene Ontology biological process

Genes (12):
isp-1, gcn-2, dbt-1, kars-1, clk-1, let-653, bckd-1B, daf-22, dhs-28, atfs-1, sem-2, eat-2
